Organism: Homo sapiens
Source: ChEA3 tissue library, endocrine glands
Content: genes co-expressed with the factor in samples of this tissue

Co-expressed genes (300):
RAB11FIP5, SLC4A2, MICALL1, CAPN2, ACTN4, CADM4, NCKIPSD, LRP10, S100A11, TSSK5P, ARHGEF37, IPMK, TNIP1, PIEZO1, CISD1, FILIP1L, VMO1, FOXL2, ETS2, ROR1, EFNB3, MYO5A, IL4R, LYNX1, CHGA,
RELL2, EPOP, PARP1, LACC1, CRIM1, PTPN23, DAXX, LRRC61, FBXO2, KIF13B, CANT1, PRKCG, HSPB8, ANO6, PNPLA6, GAD1, ZYX, NUAK1, CTPS1, TEAD3, ANKRD52, PTMS, MICOS10-NBL1, HCG4P3, RALB,
NDRG1, LGI2, TNFSF10, GREM2, GPR162, RAB19, DSG2, FAM171A1, NLGN2, EZR, DIRAS1, HMGXB3, SERINC2, FBLN1, GNB1, PVALB, MCC, ESRRG, PRLR, MAGEE1, MSX2, FBLIM1, GATA3, ATP1B1, PAX1,
KCTD17, DSC2, SMKR1, RP11-1223D19.5, BSPRY, ASIC1, UBE2D1, HSFX1, ALCAM, PACS1, DCTN1, SAMD14, ZBED10P, SREBF2, PRRC2A, ATP13A2, YPEL5, KIF1C, RAB15, TMEM127, SYCP2L, YPEL2, DNMBP, RCAN1, CRACD,
TGFB1, ARF3, SIX1, TOMM40L, HMGA1P8, SCAMP5, DMRT2, FLII, RLN1, SLC36A1, ESPN, GLS, TRIM47, ZC4H2, MYH9, MAFB, ITGA2, CXCL16, SH3BP5L, SEPTIN5, FAM131B, PRSS22, OSGIN2, PGM1, FAM107B,
PRR18, ARL6, MINK1, CEMIP2, ADAM9, PCDHAC2, SYK, ZNF664, RAB3GAP1, ITGAV, SCRN1, RAP1GAP2, B4GALNT4, CDC50A, RTN4, RNF213, ITGB6, TMEM61, EFNB1, BCAR1, POPDC2, BRSK1, KLF17P2, GBP3, PTN,
CHRNA4, RAPGEF5, TCN1, RPS15AP36, PDE4A, RHOQ, NF2, CSNK1G2, COL26A1, GCM2, ATP2C1, SIGLEC5, RAB17, IL23A, TMEM185B, NXPE2, AL034550.1, TGFBR3L, KREMEN2, RTKN, SV2A, EPN3, CASR, EPB41L3, ANKRD34B,
RP11-73M18.2, ESYT1, TRAF3, ABR, AP1B1, RP11-27I1.6, LOC102723475, CH17-140K24.5, EMILIN2, TNFAIP2, ASPHD2, ABCC4, HOMER3, GMIP, PLA2G3, CD59, SPR, RAB6C, ITM2C, CHDH, KIF26B, GLTPD2, KCNJ13, FGF16, PTGES,
BCL2L2, VOPP1, CLIC6, SLC39A1, PTHLH, DMTN, WNT5B, PDGFB, SLC39A6, GAREM2, ALOX12B, B4GALNT3, TAPBP, LZTS1, FASN, SLC31A2, TSLIG3A, NECTIN2, OTUD1, ABLIM3, MARK4, RP11-730A19.9, KRT80, KLHDC7B, DENND1C,
PKN1, CYP1A1, PIP5K1C, SLC4A3, EEIG1, GADD45A, SEPTIN9, SPSB1, PCDHAC1, PLXNA1, SLC12A7, FLRT3, RHOV, TNFRSF18, NLRP5, B4GALT6, SLC12A4, ARTN, SCAF1, FBXO41, RAB6D, WWP1, PITPNM2, FMN2, NCF2,
C11orf91, PPM1H, NTM, RNF217, SH3KBP1, TMEM184B, CAB39L, MORN5, PDLIM1, AC079325.6, PDGFC, ADAM23, DNAH10, YKT6, PCDHA13, RAB6B, PAX9, EMX1, SPAG1, AC006994.3, PLAT, SEL1L3, PRKAA2, LYPD6B, SYNGR3,
SLC9D1, SMG5, CCK, MYO1C, PPP6R1, CDIPT, PEX5, FOXJ2, AHCYL1, PAQR4, MBOAT7, CA11, TM4SF5, PSMD3, VARS1, BP-2171C21.4, TDRKH, MICAL1, SPTB, MAGEB17, KCNJ16, PRDM4, N4BP3, STK38L, SOWAHB

Transcription factor: TEAD2 (TEA domain transcription factor 2)
